Noonan syndrome with multiple lentigines
Rattus norvegicus, Alliance of Genome Resources disease annotations

A RASopathy that is characterized by autosomal dominant inheritance of brown skin spots called lentigines that are similar to freckles, heart defects, widely spaced eyes a sunken chest or protruding chest and short stature.

Identifier: DOID:14291
Synonyms: Capute-Rimoin-Konigsmark-Esterly-Richardson syndrome; Cardiocutaneous syndrome; cardio cutaneous syndrome; cardio-cutaneous syndromes; Cardiomyopathic Lentiginoses; Cardiomyopathic Lentiginosis
Parent terms: is a autosomal dominant disease; is a RASopathy; is a congenital heart disease; is a syndrome; is a pulmonary valve stenosis; is a Lentigo; is a Multiple Abnormalities; is a Craniofacial Abnormalities
Child terms with annotated genes: Noonan syndrome with multiple lentigines 1 (1); Noonan syndrome with multiple lentigines 2 (1); Noonan syndrome with multiple lentigines 3 (1)
Evidence codes: IEA electronic annotation

Associated genes (2):
- Kras (KRAS proto-oncogene, GTPase): implicated via orthology, IEA based on KRAS (Hsa)
- Ptpn11 (protein tyrosine phosphatase, non-receptor type 11): implicated via orthology, IEA based on PTPN11 (Hsa), Ptpn11 (Mmu)

Further genes annotated to more specific terms (2):
Raf1, Braf
